Relations of Homo sapiens SNAR-B2 in curated interaction databases, through Pathway Commons

SNAR-B2 interacts with POLR2A (BioGRID) [PMID 23416138]; POLR2B (BioGRID) [PMID 23416138].